GO term: calcium-dependent cell-cell adhesion
Species: Dictyostelium discoideum
Database: Gene Ontology annotations
Description: The attachment of one cell to another cell via adhesion molecules that require the presence of calcium for the interaction.
Identifier: GO:0016339
Parent terms: is a cell-cell adhesion
Aspect: biological process
Evidence codes: IBA biological aspect of ancestor; IDA direct assay; IGI genetic interaction; IMP mutant phenotype; ISS sequence or structural similarity

Genes annotated directly (7):
- cad2 (hypothetical protein): involved in, IBA
- cadA (calcium-dependent cell adhesion molecule-1): involved in, IMP PMID:12135922; IGI with rasG PMID:16622066; IDA PMID:17057715; IBA
- rab8A (Rab GTPase): acts upstream of or within, IMP PMID:15289548
- cad3 (hypothetical protein): acts upstream of or within, ISS | involved in, IBA
- rab8B (Rab GTPase): acts upstream of or within, IMP PMID:15289548
- hd (Huntingtin family protein): involved in, IMP PMID:21552328
- paxB (hypothetical protein): acts upstream of or within, IMP PMID:19213599
